# cellular detoxification of nitrogen compound

Organism: Homo sapiens
Source: Gene Ontology annotations
Aspect: biological process
Evidence codes: IDA direct assay; IEA electronic annotation; IMP mutant phenotype

Any cellular process that reduces or removes the toxicity of nitrogenous compounds which are dangerous or toxic. This includes the aerobic conversion of toxic compounds to harmless substances.

Genes annotated directly (6):
- MTARC2 (mitochondrial amidoxime reducing component 2): involved in, IMP PMID:25713076
- GSTM1 (glutathione S-transferase mu 1): involved in, IDA PMID:8373352; IEA
- GSTM2 (glutathione S-transferase mu 2): involved in, IDA PMID:2034681; IDA PMID:8373352; IEA
- MTARC1 (mitochondrial amidoxime reducing component 1): involved in, IMP PMID:25713076
- TST (thiosulfate sulfurtransferase): involved in, IMP (has input hydrogen cyanide) PMID:40033006
- GSTM3 (glutathione S-transferase mu 3): involved in, IDA PMID:8373352

Identifier: GO:0070458
Synonyms: cellular detoxification of nitrogenous compound
Parent terms: is a detoxification of nitrogen compound; is a cellular detoxification; part of cellular response to stress
